SFT2D3 (Homo sapiens): relations recorded in curated interaction databases

SFT2D3 interacts with B3GAT1 (BioGRID) [PMID 34079125]; ELOVL5 (BioGRID) [PMID 34079125]; GJD3 (BioGRID) [PMID 34079125]; GORASP2 (BioGRID) [PMID 35271311]; GOSR2 (BioGRID) [PMID 35271311]; HSD3B7 (BioGRID) [PMID 34079125]; IFITM3 (BioGRID) [PMID 33961781]; LAMP2 (BioGRID) [PMID 34079125]; LAMP3 (BioGRID) [PMID 34079125]; RAB1B (BioGRID) [PMID 35271311]; RAB2A (BioGRID) [PMID 34079125, 35271311]; RAB5C (BioGRID) [PMID 34079125]; RABAC1 (BioGRID) [PMID 35271311]; STX5 (BioGRID) [PMID 35271311]; TMEM147 (BioGRID) [PMID 35271311]; TMEM216 (IntAct/BioGRID) [PMID 26638075]; VAMP3 (BioGRID) [PMID 35271311]; YIPF5 (BioGRID) [PMID 35271311]; ZFPL1 (BioGRID) [PMID 34079125].